# autosomal dominant intellectual developmental disorder 50

Organism: Mus musculus
Source: Alliance of Genome Resources disease annotations
Evidence codes: IEA electronic annotation

An autosomal dominant intellectual developmental disorder that has material basis in heterozygous mutation in the NAA15 gene on chromosome 4q31.

Associated genes (1):
- Naa15 (N(alpha)-acetyltransferase 15, NatA auxiliary subunit): implicated via orthology, IEA based on NAA15 (Hsa)

Identifier: DOID:0080233
Synonyms: autosomal dominant intellectual developmental disorder-50 with behavioral abnormalities; autosomal dominant mental retardation 50; INTELLECTUAL DISABILITY, AUTOSOMAL DOMINANT 50; MRD50; NAA15-RELATED DISORDER
Parent terms: is a autosomal dominant intellectual developmental disorder
